Gene set: Enthesopathy
Species: Homo sapiens
Database: Enrichr library PheWeb 2019
Set type: genes mapped to variants associated with a trait
Resource: http://pheweb.sph.umich.edu/

Genes (33):
AMBN, BCHE, CAMK1G, CETN1, CTNNA3, FAM107B, HDDC2, HHEX, HMX2, HYDIN, IRX1, KANK1, KIAA0513, KSR2, LINC01588, LRRTM4, MEF2A, NEDD4, OTOL1, PAPSS1, PCYT1A, POU3F1, PTPRC, PTS, RBFOX1,
RNF152, RPTOR, SGCG, SLC35F3, SLC51A, TLE4, TOMM20L, ZNF33B
